Organism: Caenorhabditis elegans
Source: WormEnrichr library Anatomic Associations WormBase 2018
Set type: genes associated with an anatomical structure

Genes (38):
ace-1 arl-13 arl-6 atg-18 bbs-5 C33A12.4 casy-1 che-13 che-2 clc-6 coel-1 dop-6 dylt-2 eat-4 egl-3 goa-1 grd-8 hecw-1 idpp-1 jbts-14 let-756 madd-4 myrf-1 nphp-1 nphp-4
osm-5 paqr-1 pdfr-1 ric-4 ser-2 sox-2 tub-1 uig-1 unc-103 unc-5 unc-7 unc-9 vab-3

Gene set: OLLL(WBbt:0004445)
